# G-quadruplex DNA binding

Organism: Mus musculus
Source: Gene Ontology annotations
Aspect: molecular function
Evidence codes: IBA biological aspect of ancestor; IDA direct assay; IEA electronic annotation; ISO sequence orthology; ISS sequence or structural similarity

Binding to G-quadruplex DNA structures, in which groups of four guanines adopt a flat, cyclic Hoogsteen hydrogen-bonding arrangement known as a guanine tetrad. The stacking of guanine tetrads results in G-quadruplex DNA structures. G-quadruplex DNA can form under physiological conditions from some G-rich sequences, such as those found in telomeres, immunoglobulin switch regions, gene promoters, fragile X repeats, and the dimerization domain in the human immunodeficiency virus (HIV) genome.

Genes annotated directly (10):
- Cnbp (cellular nucleic acid binding protein): enables, IEA; ISO
- Xrn1 (5'-3' exoribonuclease 1): enables, IDA PMID:9049243
- Pif1 (PIF1 5'-to-3' DNA helicase): enables, IEA
- Blm (Bloom syndrome, RecQ like helicase): enables, ISO
- Lonp1 (lon peptidase 1, mitochondrial): enables, IEA; ISO
- Wrn (Werner syndrome RecQ like helicase): enables, IEA; ISO
- Nme2 (NME/NM23 nucleoside diphosphate kinase 2): enables, ISS; ISO
- Dhx36 (DEAH-box helicase 36): enables, IDA PMID:25611385; ISS; IBA; IEA; 1 more
- Ddx11 (DEAD/H box helicase 11): enables, ISS; ISO
- Rad50 (RAD50 double strand break repair protein): enables, IBA

Identifier: GO:0051880
Synonyms: G quadruplex DNA binding; G quartet DNA binding; G-DNA binding; G-quartet DNA binding; quadruplex DNA binding; tetraplex DNA binding
Parent terms: is a DNA binding
Child terms with annotated genes: telomeric G-quadruplex DNA binding (2)
